Organism: Homo sapiens
Source: KEA3, PhosphoNetworks.rawKSI library
Content: substrates found on protein microarrays (PhosphoNetworks)

Substrates (53):
- ARHGAP20 (Rho GTPase activating protein 20)
- ASCC1 (activating signal cointegrator 1 complex subunit 1)
- CAMKK1 (calcium/calmodulin dependent protein kinase kinase 1)
- CBL (Cbl proto-oncogene)
- CHGB (chromogranin B)
- CSNK1G2 (casein kinase 1 gamma 2)
- CSRP1 (cysteine and glycine rich protein 1)
- CSRP3 (cysteine and glycine rich protein 3)
- CTTN (cortactin)
- DDX17 (DEAD-box helicase 17)
- EIF4B (eukaryotic translation initiation factor 4B)
- EIF4H (eukaryotic translation initiation factor 4H)
- ETF1 (eukaryotic translation termination factor 1)
- ETS1 (ETS proto-oncogene 1, transcription factor)
- FAM110D (family with sequence similarity 110 member D)
- FIP1L1 (factor interacting with PAPOLA and CPSF1)
- GPBP1L1 (GC-rich promoter binding protein 1 like 1)
- GRHL1 (grainyhead like transcription factor 1)
- HLCS (holocarboxylase synthetase)
- HSFY1 (heat shock transcription factor Y-linked 1)
- KHNYN (KH and NYN domain containing)
- KLF3 (KLF transcription factor 3)
- LAS1L (LAS1 like ribosome biogenesis factor)
- LIG1 (DNA ligase 1)
- LRRFIP1 (LRR binding FLII interacting protein 1)
- MAGEB6 (MAGE family member B6)
- MBNL3 (muscleblind like splicing regulator 3)
- MDFI (MyoD family inhibitor)
- MIS18BP1 (MIS18 binding protein 1)
- MTA1 (metastasis associated 1)
- NFATC4 (nuclear factor of activated T cells 4)
- NIPBL (NIPBL cohesin loading factor)
- NUP133 (nucleoporin 133)
- OTUD7B (OTU deubiquitinase 7B)
- PER3 (period circadian regulator 3)
- PGM1 (phosphoglucomutase 1)
- PQBP1 (polyglutamine binding protein 1)
- RBM17 (RNA binding motif protein 17)
- SARNP (SAP domain containing ribonucleoprotein)
- SFMBT1 (Scm like with four mbt domains 1)
- SMAD2 (SMAD family member 2)
- SMAD4 (SMAD family member 4)
- SNUPN (snurportin 1)
- SOX10 (SRY-box transcription factor 10)
- TBC1D22A (TBC1 domain family member 22A)
- TERF2IP (TERF2 interacting protein)
- TFPT (TCF3 fusion partner)
- TRIP10 (thyroid hormone receptor interactor 10)
- UBXN1 (UBX domain protein 1)
- UHMK1 (U2AF homology motif kinase 1)
- XRCC4 (X-ray repair cross complementing 4)
- ZCCHC8 (zinc finger CCHC-type containing 8)
- ZHX1 (zinc fingers and homeoboxes 1)

Kinase: NRBP2 (nuclear receptor binding protein 2)
